Organism: Homo sapiens
Source: Enrichr library BioPlex 2017
Set type: proteins that physically interact with the named protein or belong to its complex
Resource: http://bioplex.hms.harvard.edu/

Genes (26):
SYCE3 GORASP1 BPNT1 CUL5 COPS2 COPS8 RAB41 KIF2B COPS7B OLFM2 CNTF TRIM44 SHKBP1 GLMN MVB12B EPN3 DLC1 CAMKMT TOMM22 COPS3 ALDH1B1 BSPRY FOXRED2 WNT3A COPS6
MAPK8IP1

Gene set: FEM1B
